Disease: subcutaneous panniculitis-like T-cell lymphoma
Species: Mus musculus
Database: Alliance of Genome Resources disease annotations
Description: A primary cutaneous T-cell non-Hodgkin lymphoma characterized by infiltration of subcutaneous tissue by neoplastic alpha-beta cytotoxic T cells mimicking panniculitis. Homozygous or compound heterozygous mutation in the HAVCR2 gene may contribute to development of this disease, with some evidence of incomplete penetrance.
Identifier: DOID:0070662
Synonyms: HAVCR2-RELATED CONDITION; SPTCL
Parent terms: is a primary cutaneous T-cell non-Hodgkin lymphoma; is a panniculitis
Evidence codes: IEA electronic annotation

Associated genes (1):
- Havcr2 (hepatitis A virus cellular receptor 2): implicated via orthology, IEA based on HAVCR2 (Hsa)
